cAMP/PKA signal transduction
Aspergillus nidulans FGSC A4, Gene Ontology annotations

An intracellular signaling cassette that starts with production of cyclic AMP (cAMP) by adenylate cyclase (either transmembrane or soluble), which activates protein kinase A, and ends with activation of downstream effectors such as the transcription factor CREB that further transmit the signal within the cell.

Identifier: GO:0141156
Synonyms: cAMP/PKA signaling cassette
Parent terms: is a intracellular signaling cassette
Aspect: biological process
Evidence codes: IMP mutant phenotype

Genes annotated directly (1):
- pkaA: involved in, IMP PMID:12046590
